Relations of Homo sapiens C18orf32 in curated interaction databases, through Pathway Commons

C18orf32 interacts with AKAP1 (BioGRID) [PMID 34079125]; CACNA1C (IntAct/BioGRID) [PMID 21653829]; GABARAP (IntAct) [PMID 20562859]; GABARAPL1 (IntAct) [PMID 20562859]; GABARAPL2 (IntAct) [PMID 20562859]; GLP1R (BioGRID) [PMID 23864651]; HSD17B11 (BioGRID) [PMID 34079125]; MAP1LC3A (IntAct) [PMID 20562859]; MAP2K5 (BioGRID) [PMID 36736316]; SEC61B (BioGRID) [PMID 32788342]; SMO (IntAct/BioGRID) [PMID 28298427]; TCTN2 (IntAct/BioGRID) [PMID 26638075].